# abnormal granulosa cell apoptosis

Organism: Mus musculus
Source: Mouse Genome Informatics, Mammalian Phenotype annotations of single-gene genotypes

change in the timing or the number of granulosa cells undergoing programmed cell death

Genes whose perturbation gives this phenotype (1):
- Tbpl2 (TATA box binding protein like 2): Tbpl2<tm1.1Lzt>/Tbpl2<tm1.1Lzt> PMID:19759265

Further genes annotated to more specific terms (13):
- Taf4b (TATA-box binding protein associated factor 4b)
- Gja1 (gap junction protein, alpha 1)
- Nr2c2 (nuclear receptor subfamily 2, group C, member 2)
- Aqp8 (aquaporin 8)
- Cpeb3 (cytoplasmic polyadenylation element binding protein 3)
- Atr (ataxia telangiectasia and Rad3 related)
- Clpp (caseinolytic mitochondrial matrix peptidase proteolytic subunit)
- Bmi1 (Bmi1 proto-oncogene, polycomb ring finger)
- Gclm (glutamate-cysteine ligase, modifier subunit)
- Crybb2 (crystallin, beta B2)
- Tmco1 (transmembrane and coiled-coil domains 1)
- Cyp19a1 (cytochrome P450, family 19, subfamily a, polypeptide 1)
- Abhd2 (abhydrolase domain containing 2)

Identifier: MP:0031015
Parent terms: is a abnormal ovary apoptosis
Child terms with annotated genes: increased granulosa cell apoptosis (12); decreased granulosa cell apoptosis (1)
